GO0016266 o glycan processing
Homo sapiens, miEAA, miRWalk GO mature

microRNAs (50):
- hsa-let-7a-5p
- hsa-let-7b-5p
- hsa-miR-1-3p
- hsa-miR-10a-5p
- hsa-miR-122-5p
- hsa-miR-1226-3p
- hsa-miR-124-3p
- hsa-miR-125b-5p
- hsa-miR-128-3p
- hsa-miR-129-5p
- hsa-miR-132-3p
- hsa-miR-145-5p
- hsa-miR-148a-3p
- hsa-miR-148b-3p
- hsa-miR-150-5p
- hsa-miR-16-5p
- hsa-miR-17-3p
- hsa-miR-17-5p
- hsa-miR-181a-5p
- hsa-miR-18a-3p
- hsa-miR-192-5p
- hsa-miR-204-5p
- hsa-miR-20a-5p
- hsa-miR-20b-5p
- hsa-miR-21-5p
- hsa-miR-214-3p
- hsa-miR-215-5p
- hsa-miR-26b-5p
- hsa-miR-27b-3p
- hsa-miR-29b-3p
- hsa-miR-30a-5p
- hsa-miR-30b-5p
- hsa-miR-30c-5p
- hsa-miR-30e-5p
- hsa-miR-324-3p
- hsa-miR-335-5p
- hsa-miR-33a-5p
- hsa-miR-340-5p
- hsa-miR-374b-5p
- hsa-miR-375-3p
- hsa-miR-378a-3p
- hsa-miR-484
- hsa-miR-503-5p
- hsa-miR-615-3p
- hsa-miR-7-5p
- hsa-miR-760
- hsa-miR-92b-3p
- hsa-miR-98-5p
- hsa-miR-99a-5p
- hsa-miR-99b-3p
